Phenotype: abnormal prostate gland branching morphogenesis
Species: Mus musculus
Database: Mouse Genome Informatics, Mammalian Phenotype annotations of single-gene genotypes
Description: anomaly of the prostatic bud to repeatedly divide into lobules during development of the prostate gland
Identifier: MP:0009736
Parent terms: is a abnormal prostate gland development
Child terms with annotated genes: decreased ductal branching in the coagulating gland (2)

Genes whose perturbation gives this phenotype (4):
- Fgfr2 (fibroblast growth factor receptor 2): Fgfr2<svs>/Fgfr2<svs> PMID:12666202
- Nkx3-1 (NK3 homeobox 1): Nkx3-1<tm1Hha>/Nkx3-1<tm1Hha> PMID:10906459; Nkx3-1<tm1Mms>/Nkx3-1<tm1Mms> PMID:10215624
- Sfrp1 (secreted frizzled-related protein 1): Sfrp1<tm1Jrbn>/Sfrp1<tm1Jrbn> PMID:18371946
- Trp63 (transformation related protein 63): Trp63<tm1Fmc>/Trp63<tm1Fmc> PMID:11106548

Further genes annotated to more specific terms (1):
- Hoxa10 (homeobox A10)
